GO term: homocarnosine synthase activity
Species: Macaca mulatta
Database: Gene Ontology annotations
Description: Catalysis of the reaction: gamma-aminobutyric acid + L-histidine + ATP = H+ + homocarnosine + ADP + hydrogenphosphate.
Identifier: GO:0102102
Parent terms: is a acid-amino acid ligase activity
Aspect: molecular function
Evidence codes: IBA biological aspect of ancestor; IEA electronic annotation

Genes annotated directly (1):
- CARNS1 (carnosine synthase 1): enables, IEA; IBA
